# CP in retrosplenial cortex

Organism: Homo sapiens
Source: Harmonizome dataset Allen Brain Atlas Prenatal Human Brain Tissue Gene Expression Profiles
Set type: tissue
Association: gene-tissue associations by differential expression of gene across tissues
Measurement: gene expression by microarray

High expression (844):
ABCA6, ATAD3A, OR52N2, DCLK1, GPRC5C, SYT10, ZFP64, POU2AF2, KCNK12, ATG14, LGALS8-AS1, TRIM22, FBXO6, CHRND, TRIM31, KRTAP5-7, ATOH7, TTTY22, NTF3, ADGRG5, DYNLRB1, XPO5, PEMT, AMPD2, VSTM5,
HLA-DRB3, OR2D3, XDH, NR4A1, IQSEC3P3, GNE, ATP1B1, MYC, HLA-DRB4, ACTL7A, MTHFD1L, RAB35, POU3F1, LOC100130285, CSN1S1, TSHZ2, OR11H6, ADAMTS10, LINGO1, TRIM64EP, FPGS, DLK2, JAG2, BYSL, CSTF3,
HLA-DRB1, ACTRT2, KRTAP3-1, NHP2, AARS1, SNUPN, OR5K4, SIN3B, NELFB, ABCC1, ATP1A4, SLC25A19, HLA-DRB5, ATOSB, DESI2, AZIN2, NTSR1, DHH, DHX30, UST, PDXDC1, ATP6V1G2, CHCHD1, CADM4, GIT2,
GAREM2, HMGXB3, ATP1A1, PHYHIP, FEZ1, KDM5D, SAFB2, CCN3, B4GALT3, YPEL4, STUM, OR4A16, C2CD2L, C3orf52, PRPF40B, CFP, PFDN6, FOXH1, CDK5RAP1, FASTKD4, ADAMTS8, TRPM8, RAPGEFL1, PUS1, ETV4,
ZFYVE19, REG4, SLC41A3, PROX2, FZD7, DNAH1, PGBDF, CT47A3, WDR46, NOP16, WNT1, KDM2B, SLC39A3, SCARB1, PTPN5, ST20, STK11IP, SH3RF3, CXCR2P1, EXOC6B, LAGE3, GRXCR2, SLCO3A1, NR4A3, DUS3L,
CNOT12, RELB, FICD, ABHD6, CTPS1, ETV6, RIC1, SHF, TANGO2, SHC3, DPH7, DHDDS, ZAR1, H1-6, LONP1, PLSCR3, ZNF589, EVI2B, ANGPTL5, ASTN1, METTL17, RAI1, LOC339352, LMO4, C22orf31,
MANSC1, LOC100133920, SARDH, PPP6R2, GC, POLR3H, SEC14L1, CARS1, PRMT2, INO80, PARP2, LOC440084, AP5B1, LOC346329, HMX1, COQ10A, DPF1, MRPL37, SNAI2, FERMT3, DEFB119, SPHKAP, DUSP5, TMEM268, LORICRIN,
MS4A2, SLC16A4, CNTNAP3, HRH4, BRI3BP, DNM1P46, CORIN, KDM1B, EREG, NKAIN1, NLRP6, DNMT1, GSS, KIAA0319, NAF1, SKIC2, TTTY7, TSHR, SLC29A2, CENPT, JOSD1, CACFD1, METTL24, PAQR7, MRI1,
DMAP1, ARSB, NPR2, CLDN19, MZF1, TBC1D14, APLF, ZER1, ATP1A3, EBNA1BP2, TATDN2, CEP104, NDST3, CLTCL1, TP53BP1, KIF7, DPYSL5, NAGK, BTBD16, RBM19, PCDHB10, KHDRBS2, SLC7A1, SPNS1, MPZL2,
NOP56P2, PSMB3, KCTD14, TGFBRAP1, MTMR14, TSEN54, OR5D16, GNA11, ATP13A1, DDX41, SSU72, CA5BP1, THRB, B9D2, ST3GAL2, PCDHA8, ZSCAN22, LINC00526, PLA2G4C, NOMO2, FAABTP, MLXIP, RASSF1, KCTD6, GRAP2,
LOC729652, ATG13, NRBP1, TMEM259, ZNF282, PRR3, ANKS3, CCDC12, ANAPC5, CREBBP, OR10A6, MCF2L-AS1, SERPINE3, PRORSD1P, NCS1, HAAO, SCAMP3, TRAP1, MMACHC, FN3K, PROSER2, TK2, TIGD1, ABL2, CD276,
IFFO1, ALAS1, KIAA0930, RRP7BP, COLCA1, YRDC, PI4KB, STATH, SEC14L4, TBCD, BASP1-AS1, SPATA31C1, CHMP6, VARS1, NFS1, TRAPPC2, IL36A, TRUB2, KLHL3, C1QTNF8, VILL, ZFAND2B, MED9, MTMR1, GRM7,
ILF2, FNDC8, ZFYVE1, PMPCA, FBXW4P1, TMEM121, TMPRSS4, OPA3, STX4, MGRN1, DNAJB2, POP7, LRRC20, ARFIP2, RASD1, SNHG17, ZMYND19, KAT8, SPRN, BATF3, FOXJ2, AZIN1, GGT7, POR, LOC100130357,
LAMTOR1, RASL10A, KRTAP19-5, ATRIP, SCUBE3, ELMO2, ZNF593, BTBD9, FLRT2, APBB1, ABCC12, IDH3G, NTS, SMTNL2, RAB5B, GRHL2, QTRT1, FFAR3, KLHL22, GAK, STC1, UBL4B, ID2, STIP1, RALGDS,
TEX261, GRWD1, CSTPP1, LINC00615, MCRS1, GNB1L, VPS53, RS1, USH1G, ABCA17P, HOXD12, D2HGDH, CYB5R2, DDX28, DCT, ZNF252P-AS1, ITK, FSIP2, GAGE12J, ZNF710, TOR3A, WNT9A, DHX8, USP5, CD2BP2,
POU5F1, SPAG4, ITPA, MICU1, BCAS3, CEMP1, FBN3, FAM180A, SLC43A2, FCRL3, IFT172, IGF2R, PGPEP1L, GAS6, QPCTL, DLG2, DDX49, FOSL2, STMN4, LOC730098, EPHA5-AS1, NDUFV1, CIMAP1A, KRT8P45, CYP2E1,
ATE1, SSU72P1, ZMIZ1, PPP1R15A, WDR18, OR5M3, HCN3, SYCE1, VPS4A, SMPD1, ZNF74, ZNF671, B4GALNT1, C17orf67, ASCC2, UTP25, SH2D3C, MRPS12, UBQLNL, ACACB, SLC37A4, PSD, VSTM4, PDIA2, LOC100131315,
RBP4, CSNK1E, SLC35F2, CCDC107, PSMD3, TTLL1, QRFPR, E4F1, GPS1, MRPL12, TMEM53, COPS7B, SOWAHC, MUL1, MRPS26, IL27RA, SERPINB9P1, FGF13, ROGDI, TSKU, TKFC, ACR, KRTAP10-7, TENM4, PIP5K1A,
LRRC18, PMEL, RABGGTA, MST1L, ZZEF1, ACTR1B, LOC284912, RNF112, MRGPRF, GRIK5, KREMEN1, PTPRE, ST8SIA2, BCL11A, PNKP, LOC646517, PWP2, RELA, COQ9, SECISBP2L, TAF6L, LRWD1, GDF9, FBXW9, DPYSL3,
CNPY3, PYM1, TELO2, EXOSC5, LIM2, TYR, DMTN, PRECSIT, LINC00421, CYP24A1, ATF4, ADGRB2, TNK2, SHISA9, SLC25A28, USP21, PGD, PFKL, ASNS, LRP5L, SPRYD4, PTK2B, SLC6A9, PTGER4, LRFN3,
MRPL16, ATG16L2, FAM193B, NOP2, SLC10A3, SI, SPPL3, SLCO4A1, PPT2, ATG9A, CAMK2B, RPL7L1, LRRC14, RAB11FIP3, PAXIP1-DT, LOXL4, FAM171A2, MGC2889, MRPS27, NISCH, AKAP8L, TTLL8, CDK10, ODF4, MYO1E,
C5orf47, PICK1, UBR4, SLC35H1, LLGL2, RNF40, CCDC102A, GDPGP1, KAT5, ZNF428, ACTR1A, SLC22A16, KRT18P55, TADA2B, UBE2M, CCDC9, OTUB1, RRP7A, VPS39, KCNB2, LOC728485, PITPNM2, AP2A2, AIMP2, KCNK6,
YJU2B, GABRA3, ZGPAT, PPFIBP2, LETM1, RNASE2CP, FLII, CREB3, DCAF4, SLC17A9, SLC35C1, FREY1, TMEM102, CCT7, GAA, SCTR, MRPL4, PLPP4, SLX9P1, TECPR2, HAPLN4, EIF2B2, EIF4E3, DHX38, FCSK,
NXF1, VPS33B, ANXA9, LPIN2, FCRL2, TRAPPC1, LRRTM3, MYLIP, EOLA1, KPNA1, CDH11, PHKG2, LINC00942, FAM50A, PRR19, CNTNAP3P2, GXYLT2, CRELD1, SLC25A22, KCNG1, PPIAL4A, KAT14, RBM44, TCOF1, UXS1,
DDX19B, NAA15, ZNF174, TSKS, TTLL13, CHLSN, CEL, KYAT1, TDO2, IL38, TENM2, DPP3, ICOS, SLC30A3, LAMB2P1, CLPP, CLEC4A, CDK2AP2, DFFA, SLC25A5-AS1, BHLHE22, GRIN3B, PDE7B, TRIB3, ACOXL,
CCDC140, SNRNP70, ZNF653, FOXA3, TBC1D25, EHBP1, ACTL6B, PMVK, ARFRP1, KIAA1671, IGFL2, KRTAP3-2, PIP4K2B, BAIAP2-DT, MED22, GAB2, DBNL, CD2, PODXL2, KCNN1, PIP4K2C, H1-10, UCK2, POLRMT, IER2,
FADS2, MRPL14, MCOLN1, CTU2, CCAR2, DGAT2, JPT1, CUBN, THOC5, CCDC86, KDM5C, PLK3, XPO6, FOXD1, YARS1, TUBGCP2, PCDHB4, TUBB3, LDB2, OR1F1, IDI2, LINC00954, WDR54, SPRYD3, SLC66A2,
ULK1, STRADA, TSPO2, SSTR5, ELAVL3, STARD10, ADGRL2, MED25, LACTB, GGN, NRP1, ULBP2, ARRDC2, LOC150776, SEZ6L, TUBBP6, SEMA7A, PIK3C2B, SEPTIN5, RFLNB, MORN3, FST, DYNLL1, PRMT1, RAB40C,
ECSIT, MTCP1, EPHA4, CDK5, HES4, LMAN2L, CRIPAK, SEPHS1P1, EIF4G1, ESS2, SPSB3, GSK3A, SPDYA, NUDT14, TMEM203, SMPD4, AP2S1, ARPC5, BCL2L1, C2CD4D, MAP3K8, DHRS12, ANKRD30B, NEK10, MED12,
FXR2, FA2H, C10orf71, FLRT1, ERGIC1, OIT3, ELOF1, VPS11, CACTIN, COG1, UBE2Q1, KCNN2, MRPS2, CTIF, KDM4D, SAP30BP, STAU1, ZNF18, NXPH2, PRM2, HEPACAM2, GET3, TAF7, SMPD3, SYT5,
USP43, CLK3, CSK, WFDC2, CDKL5, LOC727916, GTF2H4, BAP1, KLK7, EPHA7, SF3B3, ERCC3, PSMD13, CTU1, OR9G1, YJU2, SEMA4D, DDX23, BCL7A, GALNT18, LSM10, DDX21, COMMD2, PYCR3, INHA,
NHLRC1, SIGLEC15, DRAXIN, RANGAP1, PDAP1, UBALD1, MUCL1, RANBP3, MRPL24, FAM149A, ATP2A1, EIF1AD, KCNAB1, MAP3K13, POMT1, HDHD3, ABCF2, CCDC28B, ZNF239, PKP2, VPS16, CHN2, KTI12, PRKAR1B, EHF,
MYL12B, NR2C2AP, CHMP7, CKAP5, MAN2A1, CFAP184, REXO4, METAP1, SPATA32, DUOX1, ATP2C2, GNB2, CCND3, KLC2, RNF24, AAMP, PRKACG, HK1, HM13, DOHH, SDHAP1, ZNF280B, EI24, DNAJB12, OR10G4,
MAEA, TRMT61A, LCE6A, SEMA4B, QDPR, AP1M2, OR8D1, POU6F1, SPDYE2B, OR6T1, COQ8A, UBE2MP1, ABCF1, PDE1A, GRIN1, MRPS11, PIM3, C1QTNF12, MYOC

Low expression (543):
POC5, SETD9, URI1, DARS1, IL3RA, FAM222A, IKZF2, FEZ2, UNC13C, UBXN4, COX8C, IFIT5, STX8, SPTY2D1, XPNPEP3, TGFBR3, ARL5A, MTUS1, ZNF800, METTL15, MIR4435-2HG, TMEM33, XRCC4, CHCHD7, SIPA1L2,
GLMN, RANBP17, SLC26A2, SPG11, ITPR2, TM4SF18, TAF9B, ARFIP1, PEX11A, POLK, UACA, TIAL1, SGCE, FAH, HAMP, TIGD4, RASGRP3, GIPC1, RTKN, UHMK1, CARMN, ANXA1, IRX2-DT, TMEM164, LINC00467,
SMARCA5, SENP2, ZNF568, STK39, RSRC1, ZMYM1, PKP3, PNRC2, CAB39L, ZHX1, KLRC2, EMCN, SEC23IP, ABCB10, APLN, ATP5PO, ATL2, PLGLB2, UBE2D3, DNAJC3, EPS8L2, PHLDB2, POLR2M, CENPC, STAT3,
LOC646548, ERN2, RAX, CEP43, PLAG1, NAA16, RWDD1, LCP2, RDX, DLEU1, ZW10, STN1, CLIC4, BLM, WIPI1, KLK5, FAM91A1, PTCHD4, TMEM263, CAB39, C1orf162, EML4, BCL2L13, PCMTD1, SEPTIN7,
SKAP2, OLFML2B, PLCB4, STC2, ADAM20, CHRNA6, FBXL4, MSANTD4, DPH3P1, UEVLD, EVI2A, S100A8, TNFSF10, LDAH, CD14, TAL1, NEMF, HEXB, NOAZFP, ROBO4, RCN3, SULT1E1, ZEB1, DEPP1, TMEM132D,
PALM3, TCAIM, OSBPL9, USP40, SCAF11, UFSP2, OR14C36, MYCT1, BBX, CLHC1, NKAIN3, CD36, THSD1, CBR4, ACSM5, CHD2, LOC150519, PPP1R36, CNOT4, TICAM2, AHSA2P, COA5, SMAD1, IFNLR1, DOCK11,
MRPS31, ELF2, DDX6, UQCRBP1, SUSD3, CWC15, STING1, TMEM45A, FZD4, PDZK1, RAB4A, FABP1, ZNF812P, FSTL5, ZMAT1, C1DP3, MMUT, RABGEF1, ITPRID2, ABCB1, NCAM1, ADAMTS5, NEDD1, PTEN, DCAF12L2,
TCEA3, CCDC191, CA2, WARS2, GGT5, IRAK1BP1, POLR3B, POU6F2, TMEM267, GLDC, TBC1D22B, GIMAP6, MARCHF7, IMMP1L, SPART, ABTB2, RXRA, TRMT1L, HHEX, B4GALT4, LAMA4, TRAF3IP3, CPD, LOC401805, NOX4,
ZNF546, PGRMC1, FOXO1, TWSG1, SPRTN, ZNF136, ZNF273, TTC38, SERPINB1, LCK, INTS6L, SSB, RSRC2, CLPX, MYL4, ZNF664, TRAM2-AS1, SOX6, GOLGA6L1, P2RY14, GPR17, SRBD1, RPE65, FYB1, GAB3,
PPM1B, CCSER2, APBB1IP, ANKRD26, CDC23, ST13P18, CTNNA3, GALP, SOCS6, STOM, EIF2AK2, UGP2, FLNC, VBP1, PPIL4, PCDH7, CFAP144P1, TMX1, CTAGE15, TRIP12, ALOX5AP, RALA, ERG, DNMT3A, C8orf74,
TTBK2, CRNDE, PRDM1, CX3CR1, CD244, CCR1, KRT1, UNC5D, TGS1, CREBL2, FGD5, USP24, PPP1CB, PGM2, ZCWPW2, RBM27, LACTB2, LSM6, GIMAP2, PLVAP, SLC7A8, OLR1, NSRP1, PXYLP1, UTRN,
PURA, UQCRB, ABCD4, SIGLEC7, GXYLT1, ST13P1, LRRC39, SUGT1, POU4F1, SNX16, CCDC88A, CBX5, NKX6-2, RBPMS, MOV10, HMGN3, MAP3K1, MITF, TLR7, MTA3, ELMOD2, BNIP2, RNASEL, WAS, ZBTB8OSP1,
RB1, PI4K2B, ATP6V1G1, MFSD11, EIF3M, INKA2, C1D, RWDD3, MYL5, ADGRL4, MRPS14, ARMCX3, CALCOCO2, SSR1, ZNF284, P2RY13, EIF4E, LOC389834, PLS3, ACSL5, NLRP3, ZNF442, SLC25A2, HMSD, C12orf60,
HNRNPA3, KITLG, ZDHHC21, ACOT12, SPHAR, HLTF, SYTL2, MSMP, ABHD5, ERO1A, PHF11, LOC100128416, TTTY15, LONRF3, CXCL12, HEATR5A, CNIH1, NFYB, MYO1F, CCNJL, LAT2, DPY19L1P1, FCGR1A, TFPI, CCDC148,
TRAF1, SLC16A3, LUM, STIMATE, IFIT2, PFN4, FAM117A, HIPK1, SLC37A2, PIK3R3, DCAF8L2, BRWD1, AGMAT, ACAP2, FNBP1, ZNF334, TTC29, PANK1, PADI4, SLC35B4, FAIM, LOC729859, TMEM170A, GABRE, FUT7,
NID2, SRGN, FN1, AIF1, FLJ44635, LIMA1, ANGPT2, STEAP1B, THSD7A, CYGB, SKA2, IFT88, CDKAL1, TMEM14C, PIGM, CPLX3, TCIRG1, FOLR2, FLJ43681, CYP11A1, ATPSCKMT, SLC2A3P1, NCF1, TMTC3, UBE2D2,
ABT1, RAMAC, PECR, ABCA10, SRPX, MIS18BP1, NAT1, ARHGAP5-AS1, EYA1, ZNF474, QSER1, TNNI2, TRMT13, ST13P2, GGTLC1, FGF1, PEG10, GGCT, KRTAP5-AS1, CINP, PEAK1, SOX2-OT, SERPINF2, ALX3, PIGA,
UTP23, TOMM7, PRPF38B, CRIPTO, WWP1, PRKAA1, C10orf53, NAB1, MB, CLEC14A, LOC653653, LMOD1, FERMT2, CIAO2A, LRRN1, CEBPZ, HBA1, KRCC1, NDUFS4, LAYN, PCDH18, ALDH6A1, CCN5, KANK1, LOC493754,
ODR4, RP1L1, SDHAF3, CXCL8, SLC4A11, NPEPL1, KRT17P5, LOC646870, RAB5A, KRABD5, COL8A2, CXCL6, LEAP2, CCDC89, SIPA1, TSPAN33, PYCARD, DUSP21, RAB3GAP2, FPR1, TRIM15, CIMIP2C, XPNPEP2, MID1IP1, GPCPD1,
PON1, LOC388248, OTUD1, FZD3, HAR1A, OBI1, PAIP2, USP8, HTATSF1, FOXO4, PSME2, TOM1L1, ITGA5, KDELR2, CEP63, CLEC7A, SPP1, TMEM167A, DHRS4L1, GLIS3, CSF2RA, COX18, WBP4, CEACAM7, AGPAT3,
ORC3, SPDYE1, ANAPC4, SAMSN1, ADNP2, HTR3C, PLEKHG6, CLIC2, PLD5, RAP1A, LY96, ABHD15, CDC26, VAMP8, POLE2, STK10, VWF, SLC49A3, BEND7, RPS24, NEK7, ARHGEF26, LINC00977, MNS1, ACAD10,
APOBEC3B, ST13, HSPA4L, SLFN12, CTHRC1, MAP3K6, ZRANB2, ARHGAP28, PSMA4, PDE3A, SLC25A43, PALLD, CIROZ, ECE1, TBC1D15, KCNE4, LRP2BP, NPHS2
